Organism: Mus musculus
Source: MSigDB 2026.2.Mm, GO biological process

Members (56):
- Anxa1 (annexin A1)
- Arid5a (AT-rich interaction domain 5A)
- Ascl2 (achaete-scute family bHLH transcription factor 2)
- Bcl3 (B cell leukemia/lymphoma 3)
- Ccl19 (C-C motif chemokine ligand 19)
- Ccr2 (C-C motif chemokine receptor 2)
- Ccr7 (C-C motif chemokine receptor 7)
- Cracr2a (calcium release activated channel regulator 2A)
- Gadd45g (growth arrest and DNA-damage-inducible 45 gamma)
- Havcr2 (hepatitis A virus cellular receptor 2)
- Hlx (H2.0-like homeobox)
- Hmgb1 (high mobility group box 1)
- Hras (Hras proto-oncogene, GTPase)
- Il10 (interleukin 10)
- Il12a (interleukin 12a)
- Il12b (interleukin 12b)
- Il12rb1 (interleukin 12 receptor, beta 1)
- Il12rb2 (interleukin 12 receptor, beta 2)
- Il18 (interleukin 18)
- Il18bp (interleukin 18 binding protein)
- Il18r1 (interleukin 18 receptor 1)
- Il1b (interleukin 1 beta)
- Il1r1 (interleukin 1 receptor, type I)
- Il1rl1 (interleukin 1 receptor-like 1)
- Il23a (interleukin 23, alpha subunit p19)
- Il23r (interleukin 23 receptor)
- Il27 (interleukin 27)
- Il27ra (interleukin 27 receptor, alpha)
- Il33 (interleukin 33)
- Il4 (interleukin 4)
- Il4ra (interleukin 4 receptor, alpha)
- Irf1 (interferon regulatory factor 1)
- Jak2 (Janus kinase 2)
- Jak3 (Janus kinase 3)
- Lef1 (lymphoid enhancer binding factor 1)
- Mtor (mechanistic target of rapamycin kinase)
- Nfkbiz (nuclear factor of kappa light polypeptide gene enhancer in B cells inhibitor, zeta)
- Nlrp10 (NLR family, pyrin domain containing 10)
- Pla2g4a (phospholipase A2, group IVA (cytosolic, calcium-dependent))
- Relb (Relb proto-oncogene, NFKB subunit)
- Ripk2 (receptor (TNFRSF)-interacting serine-threonine kinase 2)
- Sema4a (sema domain, immunoglobulin domain (Ig), transmembrane domain (TM) and short cytoplasmic domain, (semaphorin) 4A)
- Slamf1 (signaling lymphocytic activation molecule family member 1)
- Slc11a1 (solute carrier family 11 (proton-coupled divalent metal ion transporters), member 1)
- Socs5 (suppressor of cytokine signaling 5)
- Spn (sialophorin)
- Stat4 (signal transducer and activator of transcription 4)
- Stat6 (signal transducer and activator of transcription 6)
- Syvn1 (synovial apoptosis inhibitor 1, synoviolin)
- Tbx21 (T-box 21)
- Tmem98 (transmembrane protein 98)
- Tnfsf4 (tumor necrosis factor (ligand) superfamily, member 4)
- Traf6 (TNF receptor-associated factor 6)
- Vegfa (vascular endothelial growth factor A)
- Xcl1 (chemokine (C motif) ligand 1)
- Zdhhc9 (zinc finger, DHHC domain containing 9)

Gene set: GOBP_T_HELPER_1_TYPE_IMMUNE_RESPONSE
T-helper 1 type immune response
Exact source: GO:0042088
